HB40 binding targets (part 3 of 3)
Arabidopsis thaliana, Plant Cistrome DAP-seq (O'Malley et al. 2016)

Family: HB
Product: homeobox protein 40
GEO sample: GSM1925330
Assay: DAP-seq on native, methylated leaf genomic DNA
Peaks: 26424
Target rule: peak summit from 1,000 bp upstream to 200 bp downstream of the gene start

Genes with a peak near their start, continued:
EXPA17, AT5G27850, ATRX, LCR45, AT5G55640, AT1G53060, AT3G03272, AT5G44520, CYP76C3, AT2G34185, AT5G26890, UVR3, AT2G25890, YSL1, AT3G25716, AT3G54440, AT5G54145, MYB42, RSH3, RPH1, AT2G21550, LAC11, AT2G25980, PRE5, ACO2,
AT4G02340, AT1G22570, AT4G18500, LAC12, AT5G42223, AT5G14500, SGS3, DAYSLEEPER, AT1G28180, AT5G01734, ATRER1A, SRT2, FRU, AT1G42440, AT1G12411, AT2G35380, AT1G13340, MIR414, CWINV2, AT2G26520, AT4G15030, IRX14-L, AT1G79170, AT1G63720, BEL10,
AT1G13160, AT1G08670, AT5G14480, AT2G40390, AT1G57780, AT4G28450, AT2G24810, SRF7, GulLO3, AT2G11778, NAC012, AT1G57770, AT5G17795, AT5G42350, AT5G09975, AT5G46580, CYP78A7, RKD2, AT3G01230, AT4G19750, AT1G51870, AT2G23755, AT1G27020, AT1G04670, AT1G56300,
EXO70H8, PLE, BGLU5, MED32, AT3G26550, AT2G30933, AT1G17030, AT5G35526, AT2G24545, NAC073, AT5G44574, AT1G19960, AT1G08165, AT3G60490, AT3G48970, NAS1, TIP2;2, AT1G42525, PHE1, AGP16, AT5G03610, AT1G16000, AT5G23680, AT5G07860, NAC036,
GCR1, AT2G05500, AT1G45015, PKT3, AT2G41670, SQE6, AT1G12540, AT3G43910, MIR156d, AT3G05936, AT3G57320, GBF2, AT1G69860, AT3G48660, AT4G22810, AT3G43402, ROD1, AT1G27690, AT1G31440, TOPP3, AT1G60680, AT2G39855, AT5G01210, AT3G21540, AT3G24517,
AT3G30841, AT2G36480, AT2G31610, AT2G32487, AT2G29310, AT2G35260, ACL, AT5G05800, AGL23, AT5G46620, RLP34, AT3G43400, AT1G43810, AT2G04800, ECR1, AT4G28080, AT4G12060, AT4G19220, ILA, GR-RBP2, AT5G50270, AT1G01540, FT, AT3G50150, AT3G06770,
AT3G02242, MPK20, AT4G10470, AT5G38040, AT4G14650, AT3G46360, AT4G32375, AT1G67280, ARA4, AT2G35859, AT3G10820, AT2G27460, AT2G34210, RGF4, RRP41L, BGAL7, AT3G12180, WRKY65, HB23, AT5G38100, AT5G20447, ABCB23, AT1G09440, AT2G22930, REF6,
ATPMEPCRB, MEE62, GSTU4, AT1G23580, AT3G28950, ABCF5, AT2G43480, UBC11, JAL33, EXPA6, AT2G20940, CYP716A2, AT5G50020, AT1G14630, STI, AT1G32585, AT1G29120, AT1G70040, AT4G35030, GLR3.4, AT4G10815, AT1G54950, AT5G55770, TIR1, AT2G17740,
FIP1, AT3G10815, SIP1A, AT5G51410, AT4G29440, NF-YC6, AT1G49420, TBL9, ABCG13, AT4G38860, emb1211, NAC3, AT4G15242, BPM4, AT5G57625, AT2G20080, AT1G43040, SFP1, RBL1, AT2G03610, CTEXP, CID3, AT3G58730, AT1G22480, AT5G21950,
AT3G56740, RDM4, AT5G13500, ARAB-1, SULTR4;1, AT5G23870, AT2G27900, AT4G39470, sks14, AT3G50665, TUB1, HB4, AT2G38330, AT4G16190, AT4G15470, SPR1, AT1G20370, AT4G31740, WRKY61, AT1G66852, AT4G11810, AT1G35780, AT1G78470, AT4G28260, PMSR2,
IQD1, AT1G77810, AT3G26460, AT2G40570, SDR1, APRL6, AT5G39220, AT1G53460, AT3G13440, AT5G53144, AT1G70380, SAG13, AT1G47389, AT2G25690, AGL26, AT1G63105, AT2G31018, AT1G53040, ANNAT1, AT5G59845, AGP25, PRN, AT3G59250, AT3G16660, TET4,
AT2G15770, FBS3, AT3G49000, AT3G04560, AT5G56240, AT3G27090, AT5G41180, AT1G08580, AT4G28030, NTMC2T6.2, POLA3, BI1, SK11, AT3G58260, AT2G26882, PCK2, DIN4, AT1G12010, emb1441, AT1G69523, AT1G44085, UMAMIT38, QUL1, AT3G06142, AT1G61353,
AT5G15480, AT5G35375, AT3G28600, AT1G45244, AT5G66800, ARL2, AT2G34730, TGA7, AT1G23770, AT4G37250, AT3G03930, IPT5, DMS3, MYB110, AT3G44980, AT3G15220, AT4G01610, AT3G54760, MIR404, UAP56a, AT2G23300, AT5G28300, AT5G54540, CYP78A6, BAT1,
MPK18, AT1G20135, RTFL3, SCRL17, AT1G21090, AT1G32975, AT3G62270, NAGS1, AGAL2, ABA4, GEA6, AT1G68630, AT4G21213, CHR24, AT3G24420, AT4G14050, AT5G45630, AT5G22460, PGDH, AT4G16155, AT4G18180, AT5G19740, AT1G58410, RABA1e, AT1G14430,
AT3G22104, CYP82G1, AT2G37730, AT4G27900, ETR1, AT4G00390, AT3G15640, AT2G40070, AT2G23910, YUC4, AT4G00872, AT4G29240, AT1G09820, AT5G18980, 4CL2, AT1G26558, AT2G04920, AT3G16930, AT2G34580, AT3G15518, AT4G38540, TO1, ADT5, LPPepsilon1, AT5G36230,
TBL10, AT5G60090, AT1G77855, AT3G53360, EXPA12, ATE2F2, SKP2B, AT1G21070, AT3G11780, AT5G56770, CYP71B30P, AT3G24230, EGL3, AT1G30800, AT4G18372, NRS/ER, AT4G16220, CIPK25, GRI, AT1G13930, AT2G23834, AT1G26795, AT4G22820, PHT4;3, AT3G46700,
CPUORF47, AT1G61170, RUL1, AT5G26692, AT3G21940, TET5, AT1G31690, AT5G41440, MYB43, CHX17, PSBY, AT1G61080, AT5G41774, TBL3, AT1G34010, VGDH2, AT1G51402, AT2G15010, ATM2, TSD2, ITPK1, AT5G65900, AT2G19420, MYB96, AT4G15960,
AT5G44375, RIN4, CAD5, TAT3, AT4G39700, MIR163, AT2G03350, Hop2, AT1G31780, AT3G14200, AT4G32295, TRM30, OEP80, AT1G02490, PCFS4, AT2G30690, AT1G67590, MAD2, AT5G14290, NAC053, THA2, PLL4, AT1G70270, AT4G01925, AT3G19895,
BGLU25, ULT2, AT1G26800, AT5G39570, AT1G37007, AT4G22650, CDEF1, AT2G46535, AT5G64640, CIA2, AT1G10850, LINC3, VCL1, SAC3C, AT1G80570, AT5G11660, DGD2, AMR1, AT5G36002, SCRL23, AT5G01780, AT5G58720, AT1G61770, PYL2, MIR156g,
AT3G14920, AT5G06330, CYP71B34, AT5G09490, PROT2, AT5G28470, AT3G22968, PTL, VCS, AT4G09120, PIF3, LAC1, BMY2, CYP705A2, AT1G26370, AT5G14770, AT1G49050, MES13, AT1G44160, AT3G11690, AT3G17580, HTA6, AT1G62500, AT1G79529, GIK,
GLR2.2, AT5G21970, AT1G72880, GAMMA-H2AX, AT5G50050, AT1G76110, AT1G22100, BFT, IAA33, TCP16, AT5G52670, PTAC7, WNK9, ACA8, POR C, AT3G09975, OPT9, MYB45, AT3G19360, AT1G04810, XTH16, ERMO2, AT4G16563, AT4G00840, AT5G18150,
GR1, AT1G20480, GAPC2, AT5G52495, AT2G38544, AT5G49900, AGP41, AT5G01320, AT1G55050, AT3G21338, MIR159a, AT5G38170, AT5G36130, LACS6, AT2G29452, AT1G32520, AT3G61960, AT5G39000, AT5G43790, AT5G06490, APRR6, IOS1, AT3G54790, AT4G00810, AT3G26590,
AUX1, AT3G06125, AT2G17300, AT2G19790, BAM7, AT5G54990, AT3G45955, AT3G13227, AT3G17160, ABCB9, GSTU3, FIB2, MYB86, CAF1b, AT4G30370, ZF3, AT5G45880, AT1G06137, RKL1, AT3G15300, AT5G63990, TT5, AT1G74940, AT1G24030, AT2G03310,
AT3G10260, AT5G16250, MYB28, AT5G64320, AT4G08570, AT5G44894, AT4G09620, AT4G33070, NUDT11, AT5G42700, AT2G05050, AT4G28840, AT5G46900, AT3G10974, AT4G10280, AT1G52670, CNGC12, NIP5;1, PKp3, AT3G57157, AT1G69150, AT5G56480, DEG1, AT1G53950, BRI1,
AT5G19340, AT4G09190, SAHH2, AT1G30845, AT1G76440, AT1G35560, AT5G38020, AT1G78410, SEC15B, TLP1, ABCG25, AT5G19710, AT4G24760, SRS3, MYBR1, AT2G25964, AT1G48690, AT4G25160, PSK1, AT2G36730, AT3G14855, AT4G22160, AT3G27520, RABA4C, AT1G65845,
FEI1, AGP40, AT3G59940, PKS1, AT4G26650, AT2G43740, MYB76, AT4G12770, AT4G09070, AT4G10110, SPT1, NHX3, AT5G06800, XPB2, AT2G45920, AT5G39480, AT1G66540, CPL3, AT3G25600, EML1, IBR5, AT3G04850, UMAMIT22, VIM1, AT4G01150,
AT5G15820, AT5G02615, TOM1, NUDX1, RALFL21, MUR1, AT3G63210, AT5G02590, PMT1, AT2G44090, AT1G75740, AT5G53140, AT5G43180, AT5G64710, HMA5, AT1G30090, RRA3, AT2G41445, NUDT17, DOF4.3, AT1G23037, AT2G32580, AT5G67170, AT1G28307, SYP71,
AT3G60470, IDL5, AT5G65300, AT2G31490, AT4G11040, IAA11, AT5G23430, AT4G10210, AT2G22802, BBX30, EXPA20, AT5G66910, LOG9, AT2G29870, LBD20, GH9B12, AT4G23770, AT1G28240, ADF11, AT1G07190, AT1G55890, AT1G78250, AT5G43960, NTL8, AT5G02420,
ALDH11A3, D-CDES, AT2G47010, AT5G03310, AT3G53830, AT1G63340, PGN, AT5G59100, AT4G27740, EMB2757, AT5G01660, AT4G22750, AT2G21420, AT2G18530, AT3G48810, SEN1, AT2G26720, AT5G66650, AT3G20650, AT1G19620, PYD4, UMAMIT29, SIP1;2, AOC4, MAPKKK14,
AT2G25780, MIR164c, UBC22, AT2G31690, AT1G67510, TKPR2, HMA2, TPS12, AT3G25221, ABCG4, UBQ10, ANAC026, AT2G19360, AT1G36675, PPT2, AT3G52480, AT4G08028, PDIL1-3, AT1G09040, AT3G52460, AT3G13130, 5PTASE13, AT4G26060, AT3G55290, AT4G16835,
ARF8, AT1G64680, AT1G13240, AT1G20180, AT1G29010, SHH1, AT3G55230, PTAC12, AT2G25730, AT2G05250, AT3G26445, HPT1, AT2G35280, AT1G26771, TBL28, AUG7, AT5G01225, AT4G18520, SOT7, AT2G05910, AT1G30740, AT3G57160, PLA2-ALPHA, AT3G49307, AT1G66480,
iqd15, AT4G05400, AIM1, NdhO, AT4G05630, AT3G28420, AT4G29770, PDIL1-2, XBAT32, AT5G21378, APX1, AT4G09810, Cand1, AT5G03980, AT2G26160, AOX1D, LOX2, AT3G24060, AT1G43580, PIP1;5, INVH, AT1G06270, AT4G38660, E1 ALPHA, AT4G34500,
AT3G57030, PERK10, AT1G26920, CLE45, NPC6, AT5G52760, AT3G51660, AT4G38052, AVA-P4, AT2G37140, AT2G11522, AT2G38646, MIR2111b, AT5G49170, AT3G17740, VEP1, AT1G09800, AT3G52060, PIP2B, MLP28, AT5G38950, AT2G03320, AT5G62110, AT3G59850, AT5G38010,
AT5G45730, AT2G33550, AT4G18850, MUM2, AT4G30460, AT1G14240, OBP2, AT1G23270, VIM2, AT1G08910, MIR399b, AT2G33370, FUT4, AT3G05727, AT3G45070, AT1G76070, AT2G26600, BBD1, SRF3, AT1G75800, AT2G39530, ATG8E, AT3G49970, AT2G20595, AT4G29700,
AT5G03820, AT4G32285, AT5G54020, DRIP2, AT2G31800, AT5G51730, GLU2, UGP1, AT5G26622, AT3G13225, PP2-A8, AT5G46890, PBP1, PFS2, AT5G47590, AT3G14395, TBL41, AT1G51805, CRK22, SULTR3;5, UEV1D-4, MEE66, ATMS1, LOG8, AT4G20150,
AT1G53560, SUC5, AT1G79510, AT2G41231, AT2G46890, AT1G23720, AT5G41614, AT2G01680, AT1G79160, RR12, AT1G54420, PFA-DSP1, CYP71A19, AT3G14075, RFNR2, AT1G59880, AT5G66710, NAC047, AT5G27238, AT1G56270, AT4G26385, AT2G19780, SNOR111, TRP1, NAC080,
AT1G23530, ACHT3, NAMT1, DGL1, AT4G19930, AT4G39840, AT5G35450, RLP20, TOM40, PSI-P, AT1G78230, NUB, AT1G04660, mtLPD1, PFK1, AT1G73860, AT3G15351, G6PD5, AT3G15630, AT5G47000, ENODL8, MBR1, AT5G20970, MSRB7, AT3G50020,
AT1G19650, PIP5K9, CRR2, AT2G47530, SHP2, GLC, ADC2, AT4G11870, PPT1, AT4G26810, AT1G29195, GAMMA-TIP, AT3G28715, TIFY7, DUR3, AT5G10080, AT5G18090, GTR1, AT3G10330, VAMP725, AT3G46910, AT4G30060, GRP5, SUR1, AT1G52330,
CAX3, AT1G76590, AT2G34480, AT1G19968, AT3G13061, AT4G31810, AT4G14720, ACT2, AT2G01870, WRKY58, sks13, AT4G34588, AT4G16450, AT4G10870, AT3G28040, LPLAT2, AT1G21395, AT2G23142, AT4G22900, AT2G18540, AT1G55360, AT4G25845, AT1G58110, CRK10, CYP706A5,
BGLU34, NPC3, SUVR2, MVD1, AT4G17440, AT3G50695, GGP3, AT5G61170, AT1G68960, CPK26, RLP11, AT1G18290, AT3G21910, AT5G01300, NAM, AT2G02960, AT4G39760, ATL9, AT3G06670, scpl2, AT3G58720, AT1G56230, AT1G58310, AT1G19900, AT2G47670,
TRB1, AT3G24490, NRPB9A, AT3G49830, PUM15, CBL8, AT3G19274, LSU2, WRKY29, AT3G54570, AT5G43420, AT1G69650, CAF1a, AT3G44870, AT5G34869, AT3G45850, UGD3, AT5G59732, AT3G54800, AT4G05490, AT1G21510, AT1G65070, CYC3B, AT5G41270, AT4G02820,
AT1G52440, AT3G45252, MIR168a, AT2G33780, NBP35, ACA6, UCL1, GSTU6, MYB60, AT2G36810, AT3G60800, ABIL3, ETT, BBX31, PRF5, AT1G13640, AT3G07950, AT5G61190, AT5G55520, AT1G24650, COR314-TM2, AT5G55650, MSH5, AT2G16800, AT1G02360,
CW14, AT1G49580, AT2G30730, EXL3, AT1G27070, AT3G45770, PDIL1-6, AT3G62540, AT5G62660, AT1G74790, AT4G14490, AT1G80555, GLIP1, AT2G46490, AT1G01840, AT3G02810, AT4G04630, ESP, AT2G33710, AT3G19240, AT4G16970, AT4G15970, AT2G17442, AT3G12590, MYB107,
PEX19-2, AT4G17998, AT5G07420, AT5G01870, NF-YB5, AT3G12320, AT4G36790, GAD, AGP18, AT5G26630, AT1G26208, AT4G27380, ASG5, AT3G07620, ATNTT2, AT2G31480, AT1G51820, bZIP48, AT4G39753, TT8, AT3G25805, AT5G44530, WOX7, AT1G01250, AT4G27450,
AT2G27360, XTH2, BAM3, AT5G66567, AT4G00560, AT1G47300, LCR39, AT2G28310, BGLU21, AT4G09930, AT1G69100, AT1G05990, eIFiso4G2, AT2G43890, MDP40, AT5G28050, AT5G59130, MYB87, SON1, AGL57, AT1G06590, AT1G32690, AT3G54930, AT3G62960, SPL2,
SMG7, AT3G46270, AT1G34220, AT5G16140, CLL2, YSL6, AT2G28780, AT5G09461, AT1G11370, AT2G42030, AT1G05320, AT1G62760, AT3G43670, AT5G61670, AT2G39980, NAC042, AT2G15340, AT1G64910, XTH15, MYB305, AT1G23050, AT3G25700, CESA10, AT1G23205, TPPJ,
AT2G21830, AT5G08060, MYB34, UGT71C1, AT4G17085, TSB2, AT2G44920, HHP4, PK3, AT5G16567, AT1G10900, AT3G13760, AT3G26610, AT4G14270, AT1G53400, AT3G49230, PPR2, AT4G03200, AT3G13310, AT5G01720, AT2G36980, AT1G70740, AT1G28660, VPS2.2, AT1G54680,
AT2G32310, AT4G19050, AT4G02180, AT2G01330, AT1G51090, AGL81, emb1138, TCP4, ACR4, AT1G18871, EDA12, AT4G28240, GLR2.6, MSRA5, AT2G28040, AT4G14000, AT5G39630, AT4G11910, RLP55, AT4G03285, AT5G46873, AT3G13000, AT1G73400, PGK, AT5G60680,
AT5G45120, AT2G02835, AT3G52742, AT2G40980, EXO70C2, AT5G04020, DEG2, AT2G03938, FLS4, AT5G49250, BNQ2, AT4G18280, AT5G04860, AT4G30670, WIH1, AT2G37580, MIF3, KAN, GPAT4, RPT2, AT4G25920, AT3G28790, SWEETIE, GA3OX1, AT4G39420,
OBP4, GLT1, AGL53, AT5G55900, AT1G49850, HIPP22, AT5G48460, AT5G57270, AT4G04340, AT1G79300, MEE56, CYP705A22, CYP705A5, AT3G13840, AT5G58820, AT1G11765, AT5G02000, AT1G69910, AGL21, PIRL4, AT5G51880, AT4G25780, AT1G24010, RAP2.10, AT3G24530,
COV1, AT4G23360, PER4, AT2G47880, HSFA6A, AT1G63790, AT5G38990, TBL25, WIN2, AT4G24930, AT1G26680, CYSD2, NIP4;2, MYB22, DFR, AT1G30690, AT1G19460, FRO5, AT1G04295, AT5G58412, NPG1, AT3G54200, BUD2, CPK21, AT2G19120,
AT3G59910, AT5G46080, AT1G75060, AT5G38344, AT3G45630, UGT85A2, MIR863, AT1G78260, AT5G63410, GATL6, AT3G25290, PFD5, AT5G51910, AT4G29710, AT3G21600, AtIPCS2, AT2G24880, AT3G47347, DREB1A, AT2G27800, ASHH4, CES101, MPK9, AT3G04900, AT2G39640,
EXO70G1, AT5G50310, AT3G15870, AGL46, CDPK19, AT5G01075, AT1G77330, MIR166d, AT3G62940, AT3G55700, AT2G34530, AT1G57580, RGL1, PIP2;5, KIPK, LRE, AT5G02230, MAPKKK16, CYSB, AT3G43930, ASML2, TMT1, AT1G73460, AT5G59140, KNAT3,
AT1G34020, AT1G43765, PXN, GUN1, AT4G16360, AT5G67430, MLP423, MAPKKK20, FLS5, FRO6, AT1G80580, AT4G03945, NET1C, SKS6, AT1G73200, EMB3114, CVL1, SPT16, AT1G28700, ERF5, AT3G26010, NRT2.4, AT3G13510, AT1G26970, AT2G46995,
A/N-InvA, AT1G33600, PLP9, RPT6A, AT3G46170, AT1G44020, pBRP2, AT3G22150, AT1G64470, AT4G16810, AT1G49032, VPS41, SPA1, RABH1a, AT2G46930, AT1G47970, HSPRO2, TRM18, AT2G35208, GSTU5, TAAC, ZIP11, AT1G52560, AT1G05575, AT3G52680,
RIC10, AT5G04170, PORA, LDL2, FLA10, AT-HSFB2B, AT4G36500, AT2G16980, GSTZ2, AT5G57040, AT4G18840, WIP5, MAPKKK15, AT5G52780, AT1G71200, AFB3, AT1G10980, AT4G31640, CYP705A12, AT3G16370, AT2G15590, AT5G52030, AT5G58920, RLP30, AT4G17670,
NRPE3B, AT1G11925, AT3G54130, CTL2, AT1G22040, LACS7, AT4G35670, AT4G18340, AT1G33770, SHM1, PTAC13, emb2739, AT2G28410, AT4G29070, AT3G47380, AT5G17610, AT3G27100, AT4G04750, AT5G50120, AT1G28395, AT1G27030, AT1G26620, AT2G32760, ISU2, AT5G01990,
AT2G28990, scpl50, CYN, EMB3129, AT4G14819, AT1G55830, AT5G42410, LCR30, AT2G44120, BZIP60, GI, AT1G56553, AT5G48550, CYCJ18, TBL27, AT3G29034, BEH2, AT1G22610, PP2-A4, AT5G59960, AT4G18540, EXT4, AT4G17070, LSU1, LGT9,
AT1G15002, AT1G08940, MEE39, FAD6, TBL35, AT1G71710, AT3G10595, AT1G28080, PKT4, AT5G13917, AT5G22890, GALS3, AT1G61690, AT3G24180, AT3G58510, AT2G35250, AT5G54790, AT4G16442, AT1G64380, AT5G48470, AT5G21080, AT5G07770, AT1G22170, AGL19, AT2G36940,
RGF1, PYK10, DCL4, LBD37, MYBL2, AT1G56020, FRUCT5, CKL13, ChiC, AT1G67875, AT5G54300, YSL3, AT3G24510, AT5G57610, SPH1, AXS1, AT3G62040, AT5G35370, PLDALPHA3, DHDPS1, SLOMO, AT1G21990, MEF8, ORP3B, AT3G42150,
AT1G29550, AT4G22233, AT1G30710, FTSH12, AT3G01015, AT4G17260, UBP9, CLC-B, PAP15, ANK1, AT4G32780, AT1G79570, AT1G76010, CNX7, AT2G24040, OBP1, AT4G30760, AT2G04060, AT3G27050, AT4G16090, OCT5, ABI2, CLC2, AT5G59530, AT3G02315,
AT5G42370, AT4G21930, AT5G63120, AT5G52270, IPP1, AT4G39795, AT2G04170, AT5G42840, CASP5, CHX21, CDL1, AT1G12320, AT1G71970, AT4G18380, AT1G80180, AT1G24060, AT1G19450, AT5G40720, AT1G30600, EIL3, AT2G35820, AT1G22160, ATCTH, AT2G47960, AT3G13630,
PME5, AT2G16015, AT1G02350, AT5G14710, AT1G66880, AT1G52550, AT3G02010, AT3G24830, AFB4, MIR858a, AT2G02720, AT1G66760, AT2G15695, AT2G10931, AT3G43980, AT5G01881, AT5G11080, PUB25, CER2, MIR167c, AT1G53180, CAT7, AT3G04270, AT4G18282, AT5G62780,
AT2G28870, STR16, AT3G05858, XSP1, AT5G32470, GDI2, PP2-A12, AT1G64020, AT3G52730, VIM4, AT1G36920, AT4G04200, AT4G22320, CYP714A1, AT1G31875, AT2G31215, AT1G73660, AIRP1, AT4G12050, PYL5, AT1G06210, LRR XI-23, AT4G33120, ROPGEF6, ABCA6,
FTRA2, CKX3, CCD8, AT5G18590, CRR28, CYCP4;2, EXPA25, AT5G05360, AT5G42905, PHT1;2, AT1G17630, AT4G10530, AT1G75230, AT2G22880, HERK1, AT5G54220, AT1G57565, AT2G39400, AT5G39560, AT5G63280, AT4G13220, JAZ4, CP1, PTR3, AT3G32150,
BETA-VPE, AT3G13277, AT5G44150, AT2G41178, AKR2B, AT2G39000, AT3G24513, NAC014, AT4G28650, AT2G47440, AT3G48346, AT3G48760, AT4G28340, AT5G04520, XYL1, AT2G28690, AT5G22608, LHCB3, TPR3, AT5G62710, AT1G48740, AT4G08910, PGGT-I, AT1G64830, NPC1,
AT3G48344, AT4G09090, CYP77A4, AT5G59020, AT5G11910, AT4G04580, AT4G31510, UGT78D1, AT3G28680, OPT3, AT5G07590, AT3G16680, AT4G15710, AT3G45935, AT5G48320, HVA22E, AT1G33480, BRU6, PAP1, AT3G42160, AT4G01730, AT4G21970, CYP71B37, WAG2, LUP2,
AT5G48050, AT3G01730, GALS1, AT5G45170, AT5G26010, AT2G40480, AT2G16250, MIR2111a, RPL18, CIP7, PUM25, AT2G31981, AT3G57072, AT1G45230, AT5G38920, AT4G32000, AT3G05165, AT4G23432, ADR1-L3, RHA1B, AT3G60200, PEL1, AT4G36370, NADK3, AT1G76510,
AT1G55240, NADP-ME2, AT1G74610, AT5G25430, AT2G21340, RING1B, AT4G36430, GLY3, AT5G18130, AT2G22420, AT5G54520, AT1G03010, AT2G38180, AT3G07600, SGP2, CEP2, NF-YA6, AT5G07020, RKD3, AT2G07310, AT5G58520, AT2G25120, AT5G44040, AT3G15111, AT3G15480,
NAC6, IDH-VI, AT4G09500, AT3G17261, ATGA2OX3, AT1G70770, AT1G15870, AT1G54930, AT5G19050, BEH4, RALFL11, NET1B, AT3G10320, PEN1, AT5G54585, FUT12, AT1G76480, AT1G74450, PROPEP6, AT5G48560, PRORP2, AT5G06890, AT5G57565, 5PTase12, AT5G53330,
AT5G25470, ANT, AT1G15010, PCAP1, AT4G33730, AT5G59690, NPC2, IMPA-1, AT3G03440, AT1G36510, AT3G17500, BAG2, AT5G54375, AT2G47485, AT3G12830, HGL1, NLP1, AT5G23820, H2AXA, BIL4, AT1G09500, DXPS1, STM, AT5G47620, AT1G51823,
AT1G62370, AT3G06660, AT4G10150, AT1G04830, AT5G61570, ADF9, AT1G62160, AT5G46100, BRK1, AT2G39975, AT4G35905, NAC069, EMB140, AT2G22805, ABCG24, AT4G39600, AT1G50630, AT3G46280, KCR1, DNF, AT1G34340, GSH1, LCR62, AT5G47890, AT1G08315,
LCR38, AT5G19580, AT3G21950, AT5G09960, MPK3, HEMG2, AT2G33180, AT4G17900, AT2G30810, BRL2, AT3G62560, AT2G22620, AT3G29036, AT4G25690, AT3G15720, sks18, AT2G18370, AT3G26700, AT1G52490, PSK4, AT5G17630, AT1G72070, MIR865, AT5G65250, AT4G21920,
UBC31, TCP15, XTH20, AT5G46960, PUB9, AT4G14500, AT4G25770, WAK2, AT3G04903, AT2G45610, GP ALPHA 1, AT1G60505, BG3, AT5G28000, WIP4, SRF8, PHT4;1, RIN13, AT1G26797, AT2G37400, NHL2, AT5G48657, AT2G19582, AT2G42760, TRX5,
AT2G43660, AT5G19172, AT5G65166, AT3G09960, AT4G25610, AT3G12650, CYP71B26, AT2G16530, AT5G45310, HAT14, AT2G46630, AT4G05160, AT5G07710, TBP2, AT5G44080, HCF152, BGLU9, PUT2, AT5G18400, NUDX15, MAP1B, AT1G59722, AT5G43680, IAA16, AT5G24313,
AT4G13620, AT4G30170, AT3G49210, DL1D, AT4G15060, AT3G62570, AT1G65780, CYP79B3, AT5G24600, PAE1, AT3G23190, TAC1, AT5G45650, AT1G02630, TRFL9, AT3G60805, CHR38, C/VIF2, GONST3, CYP78A5, AT1G72760, PPI2, Phox3, CYP71B2, AT3G62336,
AT3G05220, AT3G49220, AT2G46550, AT1G76200, PP2-A13, UPL4, MLP31, AT4G02480, AT5G54010, MBD6, CASP1, AT5G22990, AT3G18410, AT5G55180, AGC2-1, AT3G04525, AT1G70120, AT3G15240, AT3G48380, AT5G57400, AT5G01800, AT5G03830, AT4G35850, NHO1, UMAMIT17,
AT2G28080, DHDPS2, AT1G70190, AT4G31930, GRL, FIO1, AT1G54445, AT2G36630, OCT4, AT5G55620, AT1G20310, AT4G31340, AT3G45480, MSH7, AT2G43320, AT4G39170, AT3G11920, FUS3, AT5G11000, RL6, ZIP3, AT3G10912, AT3G32180, CIP4.1, AT2G16790,
AT2G14760, MIPS3, AT1G72510, CID6, AT4G39020, AT4G32378, AT4G40011, ICK6, CH1, LSM1A, AT1G07985, AT1G62820, AT5G22315, AT2G36930, AT3G03080, AT5G45470, AT5G62130, AT4G22940, AT3G16700, AT1G79470, Hsp89.1, AT2G35220, MLO4, AT5G45580, AT3G59890,
AT5G45840, AT4G03540, FED A, AT1G61050, TFIIS, AT4G37510, AT1G69450, AT3G21960, AT2G05518, MAP70-2, TSA1, APRR2, CAX5, CAB2, AT2G28490, PEP7, EC1.4, RIP5, MYC4, NPH4, NAC038, AT3G49520, RD28, NRPD1A, BSM,
AT3G54740, AT1G23201, AT5G65470, AT2G43261, AT1G31163, ASL1, AT3G30540, PI, ARD3, UNE18, AT5G14035, MC3, AT1G76878, AGL38, AT1G06450, AT1G60730, AT1G32225, AT5G48660, AUF1, AT2G12935, AT1G68935, AT4G38545, scpl4, AT4G29103, CYCD6;1,
AT3G26480, FUS9, AME3, AT3G58090, CS26, CHUP1, AT5G03010, TOR1, AT4G24644, AT1G54820, ATCSLB05, PRA1.B3, PSRP6, AT3G51130, AT1G62421, AT4G21140, AT4G28703, AT2G12646, AT3G51330, KT1, GSTF10, PDF2.5, RGLG4, AT4G23000, MAF1,
AT2G36916, EBS, ROT3, AT1G10740, AT4G01090, AT3G02250, AT2G32970, SAG21, AT5G01280, GPAT6, RPA, AFH1, AT5G37990, AT4G35690, AT5G62420, AT1G68390, AT1G63057, NAC023, CYP96A3, AT4G32970, AT2G29880, AT1G26798, AT4G32750, AT1G29670, AT3G15356,
ATHXK4, CNGC1, AT5G67390, AT1G09160, AT3G50640, MTN1, AT3G25670, MEE34, AT4G04077, PUB18, SNRK2.3, AT1G55750, NCED3, SAG12, AT4G01330, AT4G17610, AT5G14120, AT1G29620, AT5G39670, FLS2, AT1G16850, ROPGEF13, LAS, AT4G28740, AT5G56368,
AT1G12020, GSK1, AT4G19110, AT3G19070, AT2G02640, BSU1, CYP96A8, C/VIF1, AT2G14870, AT2G37435, AT1G14455, MUB1, RPL23AA, AT5G35940, AT3G62200, AT1G62420, CYP71A21, TSC10B, AT2G32430, AT2G42490, ERF2, ABCG18, BRL1, AT4G33980, SWEET7,
Cand2, AT5G41450, CYP705A19, AT5G65880, RFL1, HINT3, AT5G03435, AT1G76610, DRM2, AT2G39040, CWINV5, AT1G36950, CPNIFS, AT2G24530, AT2G27389, BLH8, AT1G23520, AT3G28820, AT1G78140, AT1G11690, AT3G47570, LSH6, AT1G21810, UBC17, AT4G30880,
AT1G19680, AT1G63540, EPF2, BGAL8, AT5G59760, AT5G61510, AT3G52790, VLN1, AT4G24100, MYB29, MEK1, KOB1, RNS1, AT2G35480, AT3G07000, AT2G47360, DOG1, AOP1, AT3G02890, GDU2, TBL33, RGA1, AT5G01290, AT5G15200, AT2G46140,
PIL6, AT3G61290, AT4G38940, AT2G33830, AT1G09794, THIC, AT1G56220, AT5G58830, AGL91, AT1G08610, AT3G47400, AT1G76550, STY17, ILR1, AT3G09320, AT4G17020, AT4G32765, RPS15AD, AGO7, DLAH, AT3G15750, AT3G52320, AT2G20210, AT2G43630, AT5G60460,
AT1G14225, PLL1, AT1G03740, KINESIN-12B, AT3G46904, AT1G76728, NRT1.1, AT1G67790, AT1G60060, ZFP5, AT3G53190, AT1G64840, AT1G59835, UPS5, VSR5, FKBP15-1, AT3G15070, AT5G09850, AT4G10230, AT2G26230, GLX2-4, KCO2, AT3G13670, AT3G58030, MSS1,
AT1G30820, AT3G52520, AT2G38480, PFN2, AT3G29570, SCRL19, AT3G06145, AT1G23149, AT1G05970, JAZ3, PIA1, AT3G28780, AT1G21550, AT2G42100, AT3G15570, FAH1, AT1G48490, SEC61 BETA, AT1G70390, AT1G61420, PAP18, AT3G62140, AT1G53100, AT4G14980, LCR61,
AT3G30160, AT1G57980, AT4G13965, AT2G43860, AT1G42960, AT1G61930, LCR73, AT3G48240, LSH2, CSLE1, MES17, AT1G70750, NAC074, PSF1, AT3G07540, AT1G72600, GATB, CYP79C2, AT3G54270, AT1G11070, AT5G57710, ABCC9, APT3, ASL15, CCL,
NAC084, AT3G02820, AT3G15780, LAG13, RAB8, HVA22H, AT1G16930, GT72B1, ROPGEF4, AT2G02060, AT1G04200, AT1G61200, AT1G33250, ORS1, AGL56, AT4G35785, LRL2, AT5G42210, AT2G35765, AT3G21170, AT1G14930, TBL5, AT1G23390, AT1G08280, AT2G44340,
SLD5, AT3G51720, ARL, AT1G60110, AT2G25800, AGL75, AT1G51570, AT4G37280, AT2G37478, TKL, NRPE5, AT2G04280, POLH, AT2G17320, TEM1, AGL62, AT4G03635, AT2G02630, AT2G03570, AT1G58390, AT1G75360, AT1G80700, MIR162b, AT2G25420, CALS1,
AT2G29660, AT4G29750, AT1G13850, PHB3, AT5G58620, CESA2, AT4G24910, SAUR21, AXR3, AUF2, AT1G27435, SPPL4, AT2G42350, AT4G10112, AT5G53500, bZIP4, HSFA6B, CSLG1, AT1G30974, PIN5, MAPKKK6, AT3G15760, AT5G59990, AT3G05920, AT1G56090,
AT1G07750, AT4G32370, AT1G20520, PGAZAT, AT2G21840, AT4G00651, UGT85A5, AT3G12730, CYP96A9, CYP71A16, AT2G18330, AT1G67820, NF-YA1, POL, ARSK1, AT4G18205, AT2G37120, NADK1, AT5G66720, AT3G14067, CYP89A6, SCRL18, TGA4, AT2G02840, AT1G28770,
AT3G05000, AT1G67210, HDG11, TDP1, AT4G00305, AT5G24880, AT2G21110, DPA, AT1G17744, SDH8, BCB, AT4G12950, AT2G04080, CIPK17, RFR1, AT5G20860, AT3G06570, AT2G23060, AT1G70581, AT1G78150, AT5G11550, AT2G12475, AT5G23460, AT4G08263, AT1G15640,
AT1G36960, AT1G66720, DAR2, DRD1, P1R1, AT5G10190, AT2G42110, AT5G60400, AT5G60553, AT2G04190, CYCP3;2, AT5G43830, AGL79, CPK4, AT1G22230, AT4G17975, HA4, EMB2745, ARR11, AT3G11210, AT4G04360, AT4G02170, AT5G59490, AT5G18403, AT2G30430,
AT1G61710, AT5G50840, ARIA, IQD29, SSL1, AT4G30620, AT4G10520, AT1G77910, AT4G17215, AT3G22142, ORP3C, AT4G10290, AT1G76210, AT1G27200, AT5G10570, AT4G22870, AT3G49115, ARF1A1C, AT3G15740, SCPL11, AT5G55560, AT3G03730, WRKY51, AT3G19010, AT5G14730,
GASA2, NAC096, YUC5, AT1G62978, AT3G46086, SUT4, AT4G39580, GLUR2, AT3G52570, AT2G43018, AT5G65480, AT5G63190, AT3G03000, AT4G30630, AT5G52840, AREB3, MYB69, GTG1, PMD1, LCR66, AT1G12330, AT2G38000, AT1G75730, AT3G50300, AT1G28150,
AT5G05282, IAA12, ARF19, AT4G02910, AT3G19940, MOS6, AT4G08640, AT4G33865, AT1G61700, RWA1, WPP3, AT1G61920, ATCAD4, NRP2, HAI3, AT5G10946, PAO4, AT5G07225, AT4G34690, AT4G28362, AT3G10980, TCH3, GTF2H2, WRKY72, AT3G62220,
AT5G66560, AT4G00905, AT1G77600, AT1G01300, AT5G55960, RAD9, AT4G17960, BTI3, AT2G38790, AT3G09160, NGA3, AT3G12710, AT5G07322, BSMT1, BGAL2, AT1G26796, AT5G64552, GT2, AGL41, AT3G44091, ARI9, AT1G57590, IAA7, GCP4, AT4G30150,
AT5G48465, GGT1, AT5G15265, AT1G67860, AT2G30930, RLK902, AGP14, AT3G26100, RIPK, EMB3135, SCD1, AT2G32600, AT4G11876, AT1G50603, AT1G69825, AT2G42970, AT5G66960, CYP724A1, CUC2, COR413-PM1, AT1G55380, AT1G04625, AT4G11550, AT1G54920, MIR405d,
AT2G43800, AT5G49610, AT2G05310, RBP31, WRKY46, SKD1, PTI1-4, AT5G07400, CEP1, VATG3, AT2G20465, RABA1b, DIC3, AT1G80520, CAX9, AT5G62620, FTM1, ATH13, APC11, AT5G05330, EPF1, KCO6, AT4G33740, RABA2D, MDAR1,
AT5G28920, AT1G21770, GSL03, AT2G18070, MLP165, AT5G19170, AT5G63960, AT1G11380, AT1G24220, AT2G03980, AT1G21975, AT1G27540, BSK1, EP1, AT1G47765, Iqd4, ACD5, AT2G25185, RPT5A, FRB1, AT3G15940, AT4G02660, AT5G45660, AT5G18085, ELF4,
AT1G71810, UMAMIT47, AT1G10770, ZIP10, AT2G43560, AT5G45510, ERD5, AT3G23550, AT3G52610, SAM-2, AT2G43850, AT4G10860, AT1G14230, AT3G52550, AT5G43720, AT5G04440, AT3G51070, AT3G16117, AT4G08267, SQE2, AT5G64590, AT4G02110, AT4G37225, PDE135, AT2G04034,
AT4G18900, AT5G27370, AT5G53540, ROP9, AT3G48800, AT5G43730, AT2G38370, TUA5, AT3G62988, CDC6, AT5G19590, AT3G28640, AT1G09660, HDA6, AT1G34200, AT5G60060, AT4G39745, AT4G23895, PRP4, GSTU18, LpxB, AT1G24440, AGD6, AT5G52130, CRLK1,
AT1G57777, AT5G52480, CYP718, CARB, AT2G22220, EDA3, ACA9, AT1G19710, MMT, HVA22C, AT1G79090, AT3G43120, AT4G22980, AT4G14380, TIM, AT5G25240, AT4G11630, MIR869, AT2G29654, AT1G63640, AT2G37480, ABCB17, AT5G65910, CYP706A1, SAP130b,
AGO4, AT1G53120, AT3G43520, AT2G02680, AT5G48220, AT1G44810, AT1G70250, AT3G27950, AT5G04750, AT5G66817, LEA18, AT3G50560, XERICO, AT4G33905, RD2, AT2G07290, AT1G76350, QUL2, AT3G44783, AT3G14280, ASN1, AT2G14846, CP12-2, AT4G34780, RBL12,
NCED6, CLC-A, AT3G01513, AT1G28695, AT5G17200, AT3G21620, AT5G47250, MYB57, HSF A4A, KCS21, U3B, AT3G15470, AT2G18970, AT4G09649, LCR48, AT5G39090, AT2G05914, FLA1, KRP2, NIA1, AT5G58410, AT2G22460, MTP11, MDO1, ROF1,
ARF9, IRT2, AT5G60710, AT2G17590, EMB2768, CHIA, STP1, AT1G03180, ATB BETA, AT3G20362, AT1G44010, AT1G78020, LACS3, AT5G51610, AT5G66568, GATA23, ESE2, AT1G44000, LBD5, EHD1, AT1G09550, RBP-DR1, AT5G02350, AT5G16590, AT3G52530,
AT3G61480, AT3G17430, AT5G20740, AT3G03550, ABCC10, AT1G61960, AT3G52345, AT4G37700, DEX1, NAXT1, AT5G03700, HYR1, AT1G30660, ATPI4K ALPHA, RALFL16, AT5G42140, AT1G58265, RID2, AL5, AT1G70160, HDG1, SNZ, ATA27, HTA11, AGL72,
AT3G07660, AT1G52565, AT4G13190, AT5G02480, RAD51B, AT2G04037, AATP1
